# Teratogenesis

Organism: Homo sapiens
Source: Harmonizome dataset CTD Gene-Disease Associations
Set type: disease
Association: gene-disease associations by manual literature curation
Measurement: association by literature curation

Genes (422):
SOX17, ACHE, MSMO1, CYP11A1, STAR, ECI1, GSTO1, TP53, GAP43, HSPA8, GAPDH, GLUL, ACSL5, SCARB1, SQSTM1, MTA1, CCND1, HSPA4, ENO2, PELO, SERPINA1, ESR1, TYW5, CASP3, THRA,
CDH1, LPL, PRKD1, MAPK3, CYP17A1, MAPK1, PRDX2, THRB, CHPT1, RGS2, CYP2C9, PGR, ANXA5, ACSL1, SSTR2, CCND3, USP11, SPP1, CDX4, HSP90B1, ALB, CSRP1, BAX, IKBKB, PPARG,
ENO1, CDKN1B, NR3C1, EBP, HMGCS1, AR, FABP4, DECR1, PIGC, RAB25, PDE5A, ALCAM, MEF2C, QARS, ALDH6A1, GRWD1, ACAT2, MSH6, TCF4, ATPAF1, CST3, CFL1, PRKCZ, IGF1, FSHB,
CCN2, RHEBL1, EZR, CASP9, LYSMD2, OAZ2, CDKN1A, CLU, CAMK2A, ECH1, MOXD1, SLC5A5, CYP51A1, FABP5, MGLL, HECA, FASTKD4, MC2R, ABCG2, PTP4A3, ECI2, SLCO1A2, NFKB1, LHB, APOA4,
SH3BGRL, RPIA, TENM3, MLLT3, CBX4, CCNE1, ITPR1, ZMIZ1, DHCR7, PRDX6, LRPAP1, GCAT, FILIP1L, GRIN2B, PITX2, SLC16A1, CAMK2G, PDIA3, CTSL, PXMP2, KLF13, TPM1, LGR4, GADD45G, SPARC,
PAK3, CAT, CCZ1, TAF1D, PAK2, GPC3, VSNL1, COX6B1, MEIOB, CHGA, H1-10, CALR, BNIP3, UBE2D2, RUNX2, LDHA, NFYB, SLC25A37, LIMA1, FBRS, EEF1A2, TIMP3, CYP19A1, ADARB1, NANOG,
IL10RB, CNTF, EFNB1, RARA, PTK2, ALDH9A1, RECK, ADCY7, CYP1A1, HDAC3, PRKCH, FZD1, SERPINA6, LGMN, TXN, EIF3A, RASGRP1, CRH, RRM2, HSPB6, ANGPTL4, GNA13, FADS3, GADD45A, DCT,
IFI30, IFITM3, LASP1, GM2A, GPX3, INSIG1, UBB, HESX1, MAOA, HEMGN, GRB14, ALPL, CCNB1, CELF2, SGK1, SNCA, CRYAB, DCXR, PAK1, F8, PXN, HDAC2, C9, GFRA1, E2F1,
NPC2, PTGS2, CRYBA2, UBOX5, FAM89B, SOD2, EDN3, SELENOW, SP1, MAPT, GSTM3, CHEK1, GNAQ, GPT, PCNA, ZNF276, FGF17, UCP2, EIF1B, RBBP4, EGR1, NINJ1, TRADD, COL1A2, HSP90AA1,
TNFRSF19, ACTG2, PSMB8, ADORA2B, ALDH7A1, KYNU, IGF2R, UBE2I, TMEM9B, FABP2, EPYC, PTPRF, LMBR1L, SLC27A6, ADH4, CAMK2B, LPAR1, CYP26B1, GFAP, ACADVL, EMC6, ELAVL4, SLC25A4, STXBP4, CRYBB1,
CRYBA4, APOA2, GLRB, CEBPA, SLITRK6, TNF, NCAM1, TMEM69, IGFBP3, IL6, KDR, FCSK, INO80C, RELT, RBL1, SREBF2, ACTL6A, FOS, NFIB, PRKCA, ADIPOR2, FABP7, GPD1, GSTT1, CYP3A7,
FHL1, LEF1, UPP1, LPAR4, UROS, GET3, NUP62CL, YWHAZ, HELLS, POU5F1, WDR43, ACSL3, TMEM229B, MGST3, NES, PPP3CA, RNF5, CD36, HOXA7, SPTBN1, NRF1, EXPH5, LHCGR, GATA6, MAPK8,
ITGA6, NEK3, AKAP11, GATA4, EIF5, F5, ACP5, RELA, ATP5MC2, GLRX, CCNF, TSN, ERRFI1, SST, DPF3, ZMYND19, HLA-F, NCOR1, TKT, NEFM, SLC1A3, EFNA1, ELL, TFRC, RABL3,
PSEN1, TMOD2, CTSC, SGTA, WEE1, MPDU1, ZDHHC21, MTMR9, CSTF2T, ZNF207, USP39, GRIA1, MAP2, SMAD7, PCK2, SLC1A1, ABI3BP, PPARGC1A, SNX3, DENND2C, HK2, RAB34, TOP1, ALDH1A1, DUSP1,
ZDHHC23, AKT2, MYOZ2, MDM2, MT1X, PDIA6, EPB41L1, C11orf96, NUDT16L1, GTF3A, UCK1, THEM4, TPM3, ACAA2, MYC, PWP2, BCL2L1, ATP6V1F, FOSL2, DUSP5, CDK4, MELTF, DYNC1I1, CASD1, COL9A2,
MYO9A, TH, IL33R, NEGR1, DKK1, ST8SIA3, CASQ2, HOXB2, SS18, CHST8, XPO5, GPRASP3, HOXD10, WNT6, HSPB1, MYLK, RWDD2B, UBIAD1, QRSL1, IL10, GSTP1, CLTRN, DNMT3A, PER2, RASGEF1B,
HADH, EEF1A1, NPNT, TSPYL4, PHAX, SYTL5, MED30, PPP1R13L, BUB1, UCHL1, HOXC6, MSH2, SCNN1A, SLC8B1, RAB3IP, FN3K, HSD17B4, IGSF11, SOX3, SEC61B, RIMS3, HSD17B1

Link: http://ctdbase.org/detail.go?type=disease&acc=MESH:D064793
